# ADNP2 (ADNP homeobox 2)

Organism: Homo sapiens
Source: ChEA3 tissue library, pancreas
Content: genes co-expressed with the factor in samples of this tissue

Co-expressed genes (300):
ETF1, HBS1L, PPP1CC, SHLD2, PAQR3, MATCAP2, PSME4, OTULIN, CTDSPL2, RMP64, SPAG9, OPA1, ZBTB24, UBA2, TOMM70, NUP98, FBXO45, HSF2, TCP1, LRRC40, RRN3, USP37, CRY1, RBM27, B3GNT5,
POLR2D, SIRT1, KRR1, POLR1E, HSPA9, LTV1, ZKSCAN2, TFAM, AMMECR1L, HOMER1, CCDC50, SMURF2P1, TNPO1, UBE2G1, KLHL15, SAMD8, FAF2, MAPK6, XPO4, ICE1, ZNF256, BZW1, WDR43, HSPA4, COPS2,
RLF, FAM199X, OTUD6B, DHX32, ZNF569, SP3, CCNT1, E2F6, RNF138, H2BP1, TBK1, DDX21, FAM53C, MAPK8, SMG1P2, NAA50, ZNF799, CDV3, SPRTN, RP11-420K14.6, QTRT2, MYNN, RP11-564D11.3, PCGF6, MMADHC,
TBC1D12, YES1, PNO1, DHX9, ASS1P12, AKIRIN1, ZNF678, KPNA4, ZNF461, WAPL, HAUS2, ZUP1, RNF139, RP11-30L15.4, CTD-3138B18.4, UTP15, NEU3, NXT2, VMA21, CCT6A, NUDT11, DBF4, TSR1, ZNF805, TOPBP1,
ZNF878, RBM15, MIER3, NRIP3, NUP153, ZNF680, SENP1, JMJD6, RYK, RBM3, IDE, HS2ST1, BRI3BPP1, IPO7, IMPA1, GCFC2, TATDN2P2, HSP90AB1, FXR1, SF3A3, ABHD17B, ZBTB10, MSANTD3, ZBTB5, CSNK2A1,
AAGAB, ZNF644, FAM220A, GTF3C4, ZNF595, PHKA1, PTBP2, RP11-302B13.5, PHF6, CEP20, FEM1C, BZW1P2, WTAP, RPS6KB1, ZFR, POC5, RBM12, ALS2, PRIM2, RNF169, CCP110, ZNF507, AMD1, ABCE1, ST13P20,
CTNNAL1, CRIPTOP7, NOL10, CCNJ, ATL2, ZNF776, GARS1, MOSPD1, FAM76B, CFL2, CAMSAP1, YWHAQ, GRPEL2, C5orf22, CEP97, ASAH2, CASP3, HNRNPC, SUZ12, DHX33, STAM, HES7, MIMS1, FAM168B, NAA30,
SLC10A1, ZYG11B, EID2, SYNCRIP, NBPF2P, RP11-446E9.1, ZNF433, MIOS, GUF1, TFAMP1, EIF4G2, DNA2, PPP4R2, MRPL44, TRA2B, BIRC2, ELOVL5, ANKRD42, RP11-430C7.2, AC092835.2, NKRF, GTF3C3, SFPQ, FBXO27, MTHFD2,
FNIP1, UBLCP1, DNAJB11, SMCR8, RUMY2, ALYREF, GNL2, RGS20, CNEP1R1, OSTM1, RNF4, ZNF281, KHDRBS1, USP13, FBXO30, HAT1, LANCL2, RBM24, HAPSTR1, ZNF625, AGPS, RP11-746P2.3, ERCC6L, RGPD8, RP5-1021I20.4,
PRMT3, ZNF639, CBL, NUP88, EOGT, DDIAS, CCT4, RUMY4, MTX3, BLTP3B, MREG, MSH6, TSLIG2, ATP1B1P1, RNMT, GLA, CBX3, YKT6, SNX4, ARHGAP19, CEP85, ZNF625-ZNF20, PARG, VBP1, RNGTT,
TTLL2, TCEA1, OTUD1, PRPF39, SLC35B4, PPP6R3, MORF4L2, FIGNL1, THAP12, ZNF267, ADH5P3, RP11-561N12.5, EIF3J, EID3, ZXDB, ULBP1, OSGIN2, CTD-2116N17.1, MARCHF7, ZNF484, NPM1P27, TRDMT1, AIRIM, B4GALT6, ZNHIT6,
NCBP2, ZNF8-ERVK3-1, CDC23, SINHCAFP1, TMEM41B, HUS1, SMIM13, LYPLA1, KIAA1586, EIF5A2, DESI2, MTHFD1L, TSN, CHD5, SPATA31G1, CROCCP5, MARCHF5, TAS2R30, RAB11FIP2, ASCC1, WDR35, ZNF721, NUP155, CCT2, DYRK1A
